Organism: Homo sapiens
Source: miEAA, miRPathDB WikiPathways mature

microRNAs (5):
hsa-miR-34a-5p, hsa-miR-29c-3p, hsa-miR-29b-3p, hsa-miR-34c-5p, hsa-miR-143-3p

microRNA set: Osteoblast Signaling
